Organism: Homo sapiens
Source: ChEA3 tissue library, prostate
Content: genes co-expressed with the factor in samples of this tissue

Co-expressed genes (300):
MRPS17P1, UPB1, TMEM266, ZNF835, IZUMO1, RP11-2I17.1, IL12RB1, CD3G, MEFV, USHBP1, TNIP3, OR7D2, SCRG1, IDO2, RP11-15G8.1, TMEM213, CTCFL, SLC26A8, LRRD1, SPMIP5, BEND2, MAP3K15, MYO15A, MORN3, SLC7A14,
KIF6, GSDMA, ARL11, FOXL2NB, SLC52A1, MPP4, LRRC74B, ATCAY, TTC16, MOBP, TCF23, AC016712.1, IZUMO2, AMD1P4, CACNG8, SHE, RP11-111M22.2, RP11-44F14.1, FFAR2, BCL2L14, CTB-167G5.6, ZNF284, NMNAT1, DNAAF1, CHST6,
LLNLF-187D8.1, C12orf60, SAG, ZNF843, BNIP3P28, KLRG1, SLC28A2, LIN28A, ZNF713, SLC24A4, AARD, AICDA, ZBTB8A, TRIM73, PCDHB1, ATP1A4, GJD4, CHRM5, ZC3H12D, SYNPO2L, DDX50P1, RP11-586D19.1, KCNA7, VWA5B1, CRX,
GPR83, SLC9B1, C2orf81, CCDC158, NUGGC, ADAM29, FBXO48, ZBTB8B, LAX1, DYDC1, P2RX5-TAX1BP3, TIPE3, AK7, PDE4C, RPL21P135, DRAXIN, MTND2P12, EFCAB5, RP1-34L19.1, CFAP221, PGBD4, RHD, NME6, ZIM3, RIPPLY3,
CTD-2521M24.4, TCEANC2, ZBTB3, YWHAQP5, AGBL4, CFAP97D1, CCNB3P1, CFAP92, CCL28, CSF2RA, HRH4, ZNF556, RASGRP4, KCNG4, INPP5B, RPH3A, LYPD5, AC156455.2, ABCB5, CDC20B, CCDC27, BCAS4, FBXW12, RP11-386I23.1, LRRC2,
ASB18, DRC8, CPT1C, TMPRSS11B, ACSBG1, HECW2, TMEM105, GEMIN6, ST8SIA5, WDR31, E2F3P2, RP5-994D16.11, SPATA17, SCN11A, HCAR1, RP11-454F8.2, TRIM72, SCN3B, AC012454.4, C5AR2, METTL6, AP4S1, RP11-346I3.2, MAS1, AC008914.1,
SLC1A6, TCEANC, ZNF208, CD209, CCL22, TMEM78, BNIP3P37, RP11-503N18.5, HRG, OPRD1, ACKR2, RAD51D, SLIRP-OT1, RP5-961K14.2, RNFT2, NOS2P3, ACTG1P9, ERN2, CROCCP3, RP11-382D8.5, RP13-130D24.1, RBM22P2, ZNF101, KCTD19, ANKS4B,
CABP4, CCR4, AC010886.2, SIAH3, PLA2G4C, ABHD1, CA5A, C1orf167, RP5-859M6.1, IKZF3, ZNF570, SEC14L5, NIM1K, RFTN2, ZNF563, RNF125, RP11-730A19.5, SPATA31C1, PRSS40A, RP11-74M13.4, SLC36A2, FADS6, STMND1, NPFFR1, ALG14,
TMEM236, CRB1, ART4, SLC16A4, SLC4A8, NANOG, CD84, RGR, DNAI4, AC009967.3, CYP27C1, TRMT9B, DDX25, NANOGP1, RP5-1000K24.2, ZNF674, PANO1, CORIN, NIBAN3, ZNF660, ZFP82, FCRL2, CA14, GAPDHP72, ZNF665,
NDST3, ANKRD45, PTGES3L, ISLR2, GRM6, ZFP42, CTD-2369P2.10, PKD2L2, PINLYP, GOLGA6L7, ATG10, AC008132.13, RPS6P20, FAM106A, ZNF396, ZBP1, RP11-551L14.4, TEDDM1, PTGIR, VENTXP4, IARS2P1, AL365202.1, ZNF527, TTC34, ZNF788P,
AC005752.10, GLB1L, RP11-229P13.2, STRC, GUSBP5, TNFRSF9, MORN1, ZKSCAN3, CIMIP5, CA6, CCDC157, C5AR1, CNGB1, RP11-270M14.1, LRTOMT, CNR2, STPG1, KBTBD12, KCNAB3, IL10, TLCD3B, CACNA1A, AC005281.1, ANGPTL7, BCL2L15,
LRMDA, CFAP74, TNFSF14, CTSW, AL049794.1, TMPRSS11BNL, CASP10, ZNF554, FAM76A, TMEM234, CRPPA, LRRC10, OPRM1, EIF2S2P5, GRM4, SFXN5, TERB2, CD28, EVI5, TSLIG3C, GPR37L1, CYP3A43, CTC-543D15.1, CYP20A1, AC074019.2

Transcription factor: NR5A2 (nuclear receptor subfamily 5 group A member 2)
